hsa-miR-335-5p (part 1 of 2)
Homo sapiens, DIANA-TarBase v9

Genes raised by the microRNA, by Western Blot (2):
- BRCA1 (BRCA1 DNA repair associated)
- HDAC3 (histone deacetylase 3)

Targets supported by HITS-CLIP (401):
ABHD5 ACACA ADAM10 ADAM23 AGFG1 AHI1 ANK3 AP1G1 AP2A2 AP4E1 APEX1 API5 APP APPBP2 AQR ARF6 ARGLU1 ARID2 ARMC8 ARPP21 ARSB ASPA ATG2B ATG7 ATP2B1
ATP6V1B2 ATP6V1G2-DDX39B ATP8A2 ATRN B3GALT9 BAG2 BBS2 BIVM-ERCC5 BLOC1S2 BLTP3B BMPR1B BTBD8 C8orf44-SGK3 CAMLG CAPRIN1 CBR4 CBX1 CCDC169-SOHLH2 CCNA2 CCT2 CDC6 CDC7 CDCA7L CDH2 CDH6
CDH8 CEMIP2 CEP57 CETN3 CFAP97 CFL2 CHPT1 CISD1 CIT CLASP2 CLOCK CMIP CNTNAP1 COL5A2 COPS4 CPSF2 CREB3L2 CTTN CUL3 CXXC4 DCAF10 DDI2 DDX46 DDX52 DDX55
DERPC DIP2B DLC1 DLD DNA2 DNAJC2 DNAJC7 DOCK4 DOCK7 ECPAS EID1 EIF2AK4 EIF4A2 EIF4G3 EIF5A2 ELAVL3 ELMO1 EML4 ENAH ENC1 ENSG00000203546 ENSG00000258728 ENSG00000258790 ENSG00000273217 ENSG00000285330
ENSG00000285542 ENSG00000285953 ENSG00000286239 ENSG00000289027 EPB41L1 EPHA7 ERCC5 ERCC6L ERO1A ESRRA ETF1 EXOC4 EXT1 FAM120C FAM169A FANCI FARSB FAT3 FAT4 FBXW7 FBXW8 FH FLT1 FOXA1 FOXJ3
FOXO3B FRY GAD1 GARRE1 GBA2 GEMIN5 GLDN GNAL GOLGA4 GOLM2 GOLT1B GOPC GPATCH2L GPBP1L1 GPM6A GPSM2 GSKIP GTF2I GTPBP10 GTPBP4 GUF1 HABP4 HADHB HDHD2 HEATR5A
HEATR6 HERC4 HIBADH HK2 HLF HMGN3 HNRNPAB HNRNPR HPS3 HS2ST1 HSPA14 HSPH1 IARS2 ICE1 IMMT INA IREB2 ITSN2 JAG1 KAT2A KATNA1 KCNRG KIAA1671 KIF5B KIF5C
KLHL2 KLHL9 KPNA3 KPNB1 KRIT1 KTN1 LDB3 LMNB2 LNPK LRIF1 LRP12 LRSAM1 LTV1 MAN1A2 MAP4K4 MAP7 MARS1 MBNL1 MCM4 MCMBP MCTP1 MDN1 ME2 MEAF6 MED6
METAP1D MGME1 MIA3 MITF MOAP1 MPC2 MRPL50 MRPS18B MRPS23 MRTFB MTMR4 MTR MYBL1 MYH10 MYLIP NAA15 NAA25 NAA50 NAMPT NAPB NCBP1 NCKAP1 NCKAP5 NCOR1 NDC1
NELL2 NEMP1 NFXL1 NIPBL NOL11 NOL4L NR2F2 NR6A1 NUDT12 NUP93 NVL OCRL OLA1 OPA1 ORC3 ORC5 OSBPL8 PAK1 PAM PANK1 PANK3 PBRM1 PCDH18 PCDH19 PCDH9
PCNX4 PDS5A PDS5B PELI3 PHF14 PIGY PIK3R1 PIP4P2 PLA2G12A POLA1 POLR2C POLR3B POLR3C POLR3D POSTN PPA2 PPAT PPID PPP4R4 PRDM4 PRKCA PRNP PRORP PRPF19 PRRC2B
PSD3 PSMA3 PSMD1 PTEN PTGR2 PTPN12 PTPN2 PXDN PYGL RAD51D RALB RANBP2 RAP1B RAP1GDS1 RAPGEF6 RASAL2 RASSF1 RB1CC1 RBMXL1 RFX7 RIOK1 RMND5A RNF141 ROCK2 RPRM
RSBN1 RSC1A1 RUNX1T1 RYK SAMD4A SEMA3E SEMA5A SEPTIN7 SGK3 SGMS2 SIK3 SKP2 SLC20A1 SLC25A36 SLC25A4 SLC35B1 SLC38A6 SLC9A6 SLF2 SMARCA2 SMC3 SNIP1 SNX17 SNX2 SNX25
SOHLH2 SPART SPCS1 SPECC1 SPG11 SRFBP1 SRP72 SRSF3 SRSF5 SS18L1 STMN2 STOML1 STRN3 STX1B SUDS3 SWAP70 SYNE1 SYNJ1 TARS1 TBC1D9 TBCEL TBK1 TENM2 TIA1 TM6SF1
TMED2 TMF1 TMOD1 TMOD3 TNIP1 TPP1 TRAPPC8 TRPM7 TTC21B TTC39C TTN TXNRD3 U2SURP UBE2G1 UBE2K UBLCP1 UBR3 UBXN1 UFSP2 UGGT2 UNC45A USP24 USP25 USP32 USP47
USP51 UTP11 UTP15 UTRN VCPIP1 VDAC3 VPS13A WAPL WASF1 WDR11 WDR53 WEE1 WSB1 XPC XRN2 YEATS2 YME1L1 YPEL4 ZDHHC17 ZDHHC21 ZFHX3 ZFP91 ZHX1 ZNF512 ZNF532
ZZZ3

Targets supported by HITS-CLIP, Luciferase Reporter Assay, PAR-CLIP, Western Blot (2):
- IGF1R (insulin like growth factor 1 receptor)
- SP1 (Sp1 transcription factor)

Targets supported by HITS-CLIP, Microarrays (59):
- DMXL1 (Dmx like 1)
- DOP1B (DOP1 leucine zipper like protein B)
- FBN2 (fibrillin 2)
- TRPC1 (transient receptor potential cation channel subfamily C member 1)
- SASH1 (SAM and SH3 domain containing 1)
- CDH11 (cadherin 11)
- DNAJC13 (DnaJ heat shock protein family (Hsp40) member C13)
- DAAM1 (dishevelled associated activator of morphogenesis 1)
- POLK (DNA polymerase kappa)
- LTN1 (listerin E3 ubiquitin protein ligase 1)
- SLC25A30 (solute carrier family 25 member 30)
- MAP2 (microtubule associated protein 2)
- ITGB8 (integrin subunit beta 8)
- BTBD9 (BTB domain containing 9)
- DLG3 (discs large MAGUK scaffold protein 3)
- NNT (nicotinamide nucleotide transhydrogenase)
- G2E3 (G2/M-phase specific E3 ubiquitin protein ligase)
- LRRC4 (leucine rich repeat containing 4)
- TRIM2 (tripartite motif containing 2)
- YPEL2 (yippee like 2)
- ZKSCAN8 (zinc finger with KRAB and SCAN domains 8)
- KIF13B (kinesin family member 13B)
- DNAAF9 (dynein axonemal assembly factor 9)
- EEA1 (early endosome antigen 1)
- GDPD1 (glycerophosphodiester phosphodiesterase domain containing 1)
- PLCE1 (phospholipase C epsilon 1)
- ELOVL6 (ELOVL fatty acid elongase 6)
- CCDC120 (coiled-coil domain containing 120)
- SCN3A (sodium voltage-gated channel alpha subunit 3)
- MPDZ (multiple PDZ domain crumbs cell polarity complex component)
- HECTD4 (HECT domain E3 ubiquitin protein ligase 4)
- AKAP13 (A-kinase anchoring protein 13)
- ASB1 (ankyrin repeat and SOCS box containing 1)
- ABHD2 (abhydrolase domain containing 2, acylglycerol lipase)
- MYO6 (myosin VI)
- SP4 (Sp4 transcription factor)
- INSIG1 (insulin induced gene 1)
- FOXO3 (forkhead box O3)
- KDM4C (lysine demethylase 4C)
- PPM1E (protein phosphatase, Mg2+/Mn2+ dependent 1E)
- SBF2 (SET binding factor 2)
- HMGCS1 (3-hydroxy-3-methylglutaryl-CoA synthase 1)
- ETV5 (ETS variant transcription factor 5)
- SEL1L (SEL1L adaptor subunit of SYVN1 ubiquitin ligase)
- HEATR5B (HEAT repeat containing 5B)
- WDR17 (WD repeat domain 17)
- BAZ2B (bromodomain adjacent to zinc finger domain 2B)
- RNF144A (ring finger protein 144A)
- FOXP1 (forkhead box P1)
- PIK3C2B (phosphatidylinositol-4-phosphate 3-kinase catalytic subunit type 2 beta)
- RICTOR (RPTOR independent companion of MTOR complex 2)
- TMEM87B (transmembrane protein 87B)
- ASTN1 (astrotactin 1)
- OTUD1 (OTU deubiquitinase 1)
- IFT81 (intraflagellar transport 81)
- SPAG9 (sperm associated antigen 9)
- DNAJB9 (DnaJ heat shock protein family (Hsp40) member B9)
- RYR2 (ryanodine receptor 2)
- PIP4K2A (phosphatidylinositol-5-phosphate 4-kinase type 2 alpha)

Targets supported by HITS-CLIP, Microarrays, PAR-CLIP (21):
- HECTD1 (HECT domain E3 ubiquitin protein ligase 1)
- BHLHE40 (basic helix-loop-helix family member e40)
- TNIK (TRAF2 and NCK interacting kinase)
- TRRAP (transformation/transcription domain associated protein)
- ZCCHC24 (zinc finger CCHC-type containing 24)
- PSAP (prosaposin)
- SMG7 (SMG7 nonsense mediated mRNA decay factor)
- ZNF451 (zinc finger protein 451)
- KDM5B (lysine demethylase 5B)
- RNF213 (ring finger protein 213)
- UBE2O (ubiquitin conjugating enzyme E2 O)
- RNF214 (ring finger protein 214)
- CREBRF (CREB3 regulatory factor)
- CUX1 (cut like homeobox 1)
- PXN (paxillin)
- ANK2 (ankyrin 2)
- MSMO1 (methylsterol monooxygenase 1)
- PELP1 (proline, glutamate and leucine rich protein 1)
- SPRED1 (sprouty related EVH1 domain containing 1)
- TANC2 (tetratricopeptide repeat, ankyrin repeat and coiled-coil containing 2)
- ATP6V0A1 (ATPase H+ transporting V0 subunit a1)

Targets supported by HITS-CLIP, PAR-CLIP (234):
CNNM3, ACTR2, SRSF1, ZSWIM6, VPS72, PRPF8, PUM1, MAPRE2, NBAS, HNRNPC, MED13, NCAPD2, MET, UIMC1, KPNA6, ZNF281, ATP6V0D1, ZRANB1, ILF3, XPO1, PCMT1, SCARB2, TMEM245, APPL1, SPTAN1,
BLTP2, HELLS, SSH2, SF3B2, HYCC2, RAD54L2, RBFOX2, BRD7, CEP350, MAPK1, ONECUT2, SLC38A1, PSMD8, SFT2D2, PROSER1, SYNE2, ACTN1, LAMC1, CAPN15, TRAPPC3, RBM12, SET, USP34, FAT1, NSD3,
ZFAND6, CELF1, TAOK1, CSNK1A1, RBBP6, COPS9, ZMYM2, CCAR1, TUBGCP4, PFN2, CENPE, VCP, MORF4L1, ZBED6, CNOT1, NCOA2, METTL8, BCAS3, RASA1, CNOT6, SLAIN2, RAPGEF1, SMARCD1, CHTF8, GNL1,
ALMS1, UTP3, NDFIP1, ALDH3A2, EDRF1, GSPT1, AP2B1, EPG5, CALCOCO2, TLCD5, RGMB, YOD1, KAT6A, TRIM28, AHCYL1, MCM3, ZC3H12C, LAPTM4A, NEK7, TMPO, STK4, INTS5, NEDD4, CCNB1, CYRIB,
RSF1, HEATR1, ABCC5, DDX17, SUPT16H, NCAPG, ABL2, RAD21, DCBLD2, PYURF, DSP, EIF3A, NUP205, DCUN1D3, P4HB, MOGS, ITGB1BP1, PSMD12, AIMP2, SUGT1, LRPPRC, UBE4A, UBE2Z, STMN1, GRSF1,
SOAT1, RTCB, C5orf24, CSDE1, CARM1, LTA4H, ATP2A2, CHMP2B, SACS, PCNX1, UBQLN4, LAMC2, TP53INP2, WDR6, MYBL2, NDUFS5, CIRBP, NUCB2, FBXO38, MYCBP, SF3B1, SPTLC2, NFE2L2, PHF12, ZBTB41,
BTBD7, KANSL1, MLLT10, RPP30, GET3, GOLPH3, NSD1, KMT5B, TET3, ARL13B, TCERG1, TOB2, STAU1, PIK3CB, NSD2, TNPO1, IL4R, PABPC1, DDX39B, MED14, NDUFS6, MSL1, MFN2, PKN2, IPO7,
KLHL15, GGNBP2, OS9, RABGGTA, FEM1B, SND1, FMR1, DYNC1H1, AARS1, PPT2, USP15, MDH1, MRPS30, SELENOF, RALGAPB, SYMPK, RCC2, RAB22A, XPO7, SMARCD2, RPP14, SLITRK5, CSE1L, ZCRB1, NOP56,
ATIC, HERC1, TTC17, SLC12A6, YWHAZ, PLEKHH1, VPS35, APTX, ZIC5, PTPRK, CLK1, POFUT3, HUWE1, AATF, SLC25A5, CHD9, KMT2B, UBE2H, RPS18, CASP2, UBQLN1, HSPD1, KIF1C, ZBTB34, TM4SF1,
CCT5, DHX15, DRAXIN, SMC2, STK35, CHD2, PAFAH1B1, CAND1, ASH1L

Targets supported by Luciferase Reporter Assay (2):
FMN2, FMNL3

Targets supported by Luciferase Reporter Assay, PAR-CLIP, Western Blot (1):
BCL2L2

Targets supported by Luciferase Reporter Assay, Western Blot, qPCR (3):
ZEB2, BIRC5, ROCK1

Targets supported by Microarrays (2352):
ABAT, ABCA12, ABCA3, ABCA4, ABCA5, ABCA8, ABCB9, ABCC11, ABCC3, ABCC8, ABCG8, ABHD12B, ABLIM1, ABTB1, ABTB2, AC003975.1, AC068389.2, AC073316.1, AC097382.1, AC135895.1, ACBD3, ACE, ACKR3, ACOT4, ACOT6,
ACR, ACRP1, ACSF2, ACSL1, ACSL5, ACSM1, ACSS2, ACSS3, ACTL7A, ACTRT2, ACVR1, ACVR2B, ADAM2, ADAM21, ADAM32, ADAM8, ADAMTS12, ADAMTS16, ADCK1, ADCY10P1, ADCY6, ADCY7, ADGB, ADGRB3, ADGRE1,
ADGRE3, ADGRF5, ADGRG4, ADH6, ADH7, ADIG, ADORA2A-AS1, ADSS1, AGBL2, AGFG2, AGO4, AGPAT3, AGPS-DT, AGR2, AGR3, AGRP, AGXT2, AK7, AKR1C6P, AKR1E2, ALDH2, ALDH8A1, ALDOC, ALG12, AMDHD1,
AMELY, AMHR2, AMPD3, AMT, AMY1A, AMY1B, AMY1C, AMY2B, ANG, ANGPT4, ANKH, ANKRD11, ANKRD18B, ANKRD22, ANKRD29, ANKRD30A, ANKRD44, ANKRD53, ANKS4B, ANKZF1, ANO1, ANO2, ANO3, ANTXR2, ANXA1,
AP3D1, APAF1, APBB1, APBB2, APCDD1L, APLP1, APOBEC3G, APOBEC4, APOC1, APOH, APOL2, AQP10, AQP5, AREG, ARHGAP12, ARHGAP21, ARHGAP36, ARHGAP45, ARHGAP5, ARHGEF1, ARHGEF28, ARHGEF3, ARHGEF34P, ARHGEF37, ARHGEF38,
ARID3B, ARID4A, ARMC12, ARMC2, ARMH4, ARRB1, ARRDC3, ARSA, ARSF, ARSI, ART3, ARX, ASAH1, ASAP3, ASB11, ASB2, ASB3, ASB4, ASCL2, ASGR1, ASIC4, ASIP, ASPG, ASPN, ASS1P1,
ASS1P9, ATE1, ATF2, ATF6, ATG16L2, ATG9B, ATL1, ATOH1, ATOSB, ATP10A, ATP10B, ATP10D, ATP1B2, ATP6AP1L, ATP6V0D2, ATP7A, ATP8A1, ATP8B2, ATP9A, ATXN1, AVP, AVPR1B, AXIN1, B3GNT3, B3GNT4,
B3GNT5, B3GNT8, B4GALT6, BAAT, BACH2, BAGE2, BARX2, BATF2, BBS9, BCHE, BCL2A1, BCL6, BEX2, BEX5, BFSP2, BHLHE22, BHLHE41, BICRAL, BIK, BIN1, BKGD, BLTP1, BMAL1, BMP1, BNC1,
BORCS5, BPIFA1, BPY2, BPY2B, BPY2C, BRAT1, BSN, BTBD17, BTBD2, BTLA, BTN2A1, BTN2A3P, BTN3A1, BTN3A2, BTN3A3, C10orf71, C11orf52, C11orf65, C12orf56, C12orf60, C15orf32, C16orf46, C16orf54, C19orf18, C19orf73,
C1QA, C1QTNF1, C1S, C2, C20orf141, C20orf173, C20orf96, C2CD3, C3orf49, C4orf17, C5AR1, C6orf132, C6orf141, C6orf58, C7orf33, C8A, C8G, CA12, CA14, CA3, CA5A, CA5B, CABP1, CABP5, CACNA1B,
CACNA2D4, CACNG1, CACNG4, CACNG8, CADPS2, CALB2, CALHM3, CALHM5, CALML5, CALML6, CAPN11, CAPN13, CAPS2, CARNS1, CASC2, CASKIN2, CASP14, CASQ1, CASTOR1, CASTOR3P, CATSPERB, CBLN4, CBX4, CC2D2B, CCDC110,
CCDC112, CCDC141, CCDC146, CCDC180, CCDC182, CCDC191, CCDC196, CCDC30, CCDC38, CCDC42, CCDC69, CCER1, CCL19, CCL20, CCL24, CCL25, CCL26, CCN4, CCN6, CCNA1, CCND2, CCNP, CCPG1, CCR2, CCR4,
CCR7, CCR9, CD101, CD14, CD160, CD177, CD1D, CD22, CD226, CD24P4, CD27, CD276, CD300C, CD33, CD36, CD37, CD38, CD5L, CD69, CD79A, CD8A, CD96, CD99L2, CDA, CDC50B,
CDCP1, CDH19, CDH20, CDH3, CDH5, CDHR2, CDHR5, CDK17, CDK18, CDK20, CDKN1C, CDON, CDRT15L2, CDRT15P1, CDRT4, CDS1, CDX2, CDX4, CEACAM21, CEACAM3, CEACAM5, CEACAM8, CEL, CELA3B, CELF4,
CEND1, CEP85L, CERCAM, CFAP58, CFAP65, CFAP70, CFHR1, CFI, CFP, CFTR, CGA, CGNL1, CHAT, CHCT1, CHD6, CHI3L2, CHL1, CHRDL2, CHRFAM7A, CHRM2, CHRM3, CHRNA7, CHRNB4, CHST6, CHST8,
CHST9, CIITA, CIMAP1B, CIMAP1C, CIMAP3, CIMIP1, CIMIP4, CITED2, CKMT1B, CLBA1, CLCA4, CLCN2, CLCN6, CLDN1, CLDN14, CLDN7, CLEC11A, CLEC14A, CLEC3B, CLIC2, CLIC3, CLIC4, CLIP2, CLIP3, CMTM1,
CMTM3, CMTR1, CNDP1, CNFN, CNGB1, CNIH2, CNIH3, CNMD, CNTNAP3, CNTNAP3B, COG3, COL10A1, COL11A1, COL15A1, COL21A1, COL3A1, COL4A5, COL6A1, COL6A5, COL6A6, COL8A2, COL9A2, COL9A3, COLEC10, COLGALT2,
COLQ, CORO7, COXFA4L2, CPAMD8, CPE, CPNE5, CPNE6, CPO, CPT1B, CRABP1, CRB2, CRB3, CRHR2, CRIP2, CRISPLD2, CRNN, CRTAM, CRYBA1, CRYBA2, CRYBG2, CRYGC, CRYGN, CRYGS, CSF1, CSGALNACT1,
CSN3, CST1, CST2, CST3, CST4, CST6, CST9L, CT55, CTAGE14P, CTDP1, CTDSPL, CTH, CTHRC1, CTNNBIP1, CTRB1, CTRB2, CTSD, CTSF, CTSW, CTXN1, CUEDC1, CUL7, CUL9, CXCL1, CXCL16,
CXCL2, CXCL3, CXCL8, CXCL9, CXCR1, CXCR2, CXorf58, CYB561, CYGB, CYP19A1, CYP21A1P, CYP26A1, CYP27C1, CYP2E1, CYP2F1, CYP39A1, CYP3A5, CYP4F22, CYP4Z2P, CYP7A1, CYP7B1, CYRIA, CYSLTR1, CYTH1, CYTH3,
CYTIP, CYTL1, CYYR1, DAB2, DACT1, DAGLA, DAP, DAPK2, DAZL, DBH, DCAF4L2, DCAKD, DCHS2, DCST2, DCSTAMP, DDN, DEFA4, DEFB104A, DEFB104B, DEFB106A, DEFB106B, DEFB118, DEFB123, DEFB126, DEFB132,
DEFB4A, DEFB4B, DENND1B, DENND6B, DEPDC5, DEPP1, DHCR24, DHH, DHRS3, DHX32, DIO1, DIP2A, DIP2C, DIRAS1, DISP1, DKK2, DKK4, DLG2, DLGAP1-AS1, DLL1, DLX5, DMBX1, DMGDH, DMPK, DMRT3,
DNAAF19, DNAAF2, DNAAF8, DNAH3, DNAJC5G, DNAL4, DNALI1, DNASE1L3, DNASE2B, DOCK11, DOCK6, DOCK9, DOK6, DORIP1, DPY19L2, DPY19L2P1, DPYSL5, DRD5, DRICH1, DSC2, DST, DTX1, DUOXA1, DUSP16, DUSP22,
DUSP5, DUSP6, DYDC1, DYNC1I1, DYNC2I1, DYNLRB2, DYRK1B, E2F5, EBF1, EDDM3B, EDEM1, EDEM2, EDEM3, EEIG1, EFCAB13, EFCAB5, EFNA1, EFNA2, EFNA5, EGFLAM, EGLN1, EGR3, EHBP1L1, EIF2AK3, EIF4ENIF1,
ELAPOR2, EMCN, EMILIN3, EML2, EMP1, EMX2, ENDOU, ENHO, ENSG00000159239, ENSG00000165121, ENSG00000175604, ENSG00000204422, ENSG00000213144, ENSG00000216621, ENSG00000217801, ENSG00000218586, ENSG00000220506, ENSG00000241690, ENSG00000248751, ENSG00000270149, ENSG00000273259, ENTHD1, ENTPD3, ENTPD4, ENTREP2,
EPB41L4A, EPCIP, EPHA1, EPHA4, EPHB4, EPN2, EPOR, ERAP1, ERCC6, ERCC6L2, EREG, ERMP1, ERO1B, ESAM, ESR2, ESRP1, ESRRB, ESX1, ETV1, EVC, EXD2, EXD3, EXOC5P1, F10, F11R,
F13B, FAAH2, FABP1, FABP4, FABP6, FADS1, FAM110C, FAM114A1, FAM120B, FAM124B, FAM131C, FAM135A, FAM149A, FAM151A, FAM167A-AS1, FAM187A, FAM216B, FAM227B, FAM230D, FAM3B, FAM47C, FAM99A, FBLIM1, FBLN2, FBLN5,
FBP2, FBXL8, FBXW10B, FCGRT, FCHSD1, FCRL4, FCRLA, FDFT1, FFAR1, FGD2, FGD3, FGD6, FGF10, FGF11, FGF16, FGF17, FGF23, FGF4, FGF8, FGFBP3, FGFRL1, FGL2, FHL1, FIBCD1, FICD,
FIG4, FILIP1L, FIZ1, FKBP14, FKBP7, FKBP8, FLG2, FLT3, FLYWCH1, FMO6P, FMO9P, FN3K, FNDC1, FNDC7, FNDC9, FOLR2, FOS, FOXA2, FOXA3, FOXD2, FOXD3, FOXI1, FOXO1, FOXO4, FOXQ1,
FPGT, FPGT-TNNI3K, FPR1, FREM1, FRK, FRMD1, FRMD4A, FRMD4B, FSCB, FSCN2, FTCD, FUT9, FXYD1, FXYD4, FYB2, FZD1, FZD10, FZD8, GAB2, GAB3, GABBR1, GABRA1, GABRP, GAGE1, GAGE10,
GAGE12B, GAGE12D, GAGE12E, GAGE12H, GAL3ST4, GALNT12, GALNT16, GALNT5, GALNTL5, GAPDHS, GARIN1A, GASK1B, GATA1, GATA5, GBP2, GBX2, GC, GCK, GCNT2, GCNT3, GCNT4, GDF5, GDF9, GEM, GFAP,
GFPT1, GGT5, GIMAP2, GIP, GIPC2, GJA8, GJB1, GJB2, GJB4, GJB5, GJB6, GLCCI1, GLI1, GLRA2, GLS, GLS2, GLTPD2, GNA14, GNAT3, GNG8, GNGT1, GNGT2, GNMT, GNS, GOLGA6A,
GOLGA6C, GOLGA6D, GOLGA6L9, GOLGA8A, GOLGB1, GOT1L1, GP9, GPBAR1, GPD2, GPER1, GPR108, GPR153, GPR15LG, GPR162, GPR17, GPR22, GPR34, GPR37, GPR37L1, GPR50, GPR82, GPR87, GPRC5C, GPRIN2, GPX2,
GRB10, GRB7, GRHL3, GRIA1, GRIK1-AS1, GRIK4, GRIN2D, GRIP2, GRM3, GRM5, GSDMB, GSE1, GSG1L, GSN, GTSF1L, GUCA2B, GUCY1A2, GVQW3, GZMK, H1-10-AS1, H2AP, HACD4, HAPLN1, HAPLN2, HAVCR1,
HBE1, HBP1, HCAR1, HCRTR1, HCST, HDAC6, HDHD5-AS1, HECTD2, HERPUD1, HES2, HEY1, HFM1, HGD, HGFAC, HHATL, HIC1, HID1, HIP1R, HLA-DMA, HLA-DRB5, HMBOX1, HMCN1, HMGA1, HMGCLL1, HMGCR,
HOOK1, HORMAD2, HOXA11, HOXA2, HOXB1, HOXC6, HPDL, HRC, HRCT1, HRH2, HRH4, HS3ST5, HS6ST3, HSD11B1, HSD17B3, HSD17B7, HSD17B7P2, HSD3B2, HSD3B7, HSH2D, HSPA1A, HSPA1B, HSPA1L, HSPA5P1, HSPB3,
HTN3, HTR1A, HTR1D, HTR7, HTRA3, HTRA4, IAPP, IBTK, ICAM1, IDH1, IDUA, IFI16, IFITM1, IFITM2, IFNA21, IFT122, IGDCC4, IGFBP2, IGFBP4, IGHV1-69, IGIP, IGKV1OR-2, IGKV1OR-3, IGLC1, IGLC2,
IGLC3, IGLC6, IGLC7, IGLL3P, IGLON5, IGLV1-36, IGLV1-44, IGLV1-47, IGLV3-10, IGSF10, IGSF21, IKBKB, IL17A, IL17RD, IL18BP, IL1A, IL21R, IL22, IL25, IL27, IL31RA, IL33, IL36RN, IL37, IL4,
IL5, IL6, IL6ST, IL7, ILDR1, INAVA, ING4, INHBB, INHBE, INMT, INPP5F, INPPL1, INSC, INSIG2, INSL5, INSM2, INSYN2A, IPMK, IRF2, IRF6, IRS3P, IRX2, ISG20, ITGA1, ITGA10,
ITGA2, ITGB2, ITGB5, ITGB6, ITIH1, ITPR1, ITPR2, ITPRIP, IVL, IYD, JAG2, JAK2, JAK3, JAKMIP1, JAKMIP2, JAKMIP3, KAAG1, KALRN, KANK1, KAT6B, KCNA4, KCNC1, KCNE5, KCNH1, KCNH2,
KCNH3, KCNH4, KCNH8, KCNJ9, KCNK4, KCNK5, KCNK7, KCNK9, KCNT2, KCTD12, KCTD17, KCTD7, KDF1, KDM4B, KDM5A, KDM5D, KDM7A, KDR, KERA, KHDC3L, KHDRBS2, KIAA0319L, KIAA0825, KIAA1217, KIAA1328,
KIF17, KIF27, KIFC2, KIRREL1, KIT, KL, KLC4, KLF13, KLF3, KLF4, KLF7, KLF8, KLHDC1, KLHDC7B, KLHL1, KLHL17, KLHL24, KLHL28, KLHL32, KLHL34, KLHL35, KLHL4, KLHL5, KLK11, KLK3,
KLK7, KLRB1, KLRC1, KLRC2, KLRC3, KLRC4, KLRF1, KLRK1, KMT2A, KMT2E, KRCC1, KRT18P50, KRT19, KRT19P2, KRT32, KRT38, KRT4, KRT5, KRT71, KRT72, KRT86, KRTAP10-12, KRTAP10-2, KRTAP10-4, KRTAP10-6,
KRTAP3-2, KRTAP3-3, KRTAP4-2, KRTAP4-4, KRTAP4-6, KRTAP9-2, KRTAP9-4, KRTAP9-8, LAIR2, LAMB1, LAPTM5, LATS1, LBP, LCA5, LCK, LCN1, LCNL1, LDAF1, LDHA, LDLRAD4, LEFTY1, LEMD3, LEPR, LFNG, LGALS9,
LGALS9B, LGALS9C, LGR6, LHPP, LHX6, LHX9, LIF, LILRA1, LILRA5, LILRA6, LILRB4, LILRB5, LIM2, LIN28A, LIN7A, LINC00266-1, LINC00305, LINC00313, LINC00319, LINC00324, LINC00334, LINC00470, LINC00487, LINC00488, LINC00525,
LINC00615, LINC00652, LINC00862, LINC01257, LINC01545, LINC01600, LINC01854, LINC02026, LINC02347, LINC02880, LINC02910, LINC03040, LINGO3, LIPA, LIPG, LLGL2, LMBRD1, LMBRD2, LMCD1, LMLN, LMO3, LMOD1, LMOD3, LMTK1, LOC100130357,
LOC101928881, LOC93463, LONRF1, LONRF2, LOX, LOXL1, LOXL4, LPAL2, LPIN1, LPIN2, LPIN3, LRAT, LRCH2, LRP1, LRP10, LRP1B, LRP5, LRP6, LRRC17, LRRC19, LRRC32, LRRC36, LRRC51, LRRC70, LRRC75A,
LRRK2, LSAMP, LSMEM1, LSMEM2, LSP1, LSS, LTBP1, LTBP2, LTBP4, LTC4S, LTK, LURAP1L, LY6G6E, LY6H, LY6S-AS1, LYL1, LYPD3, LYPD4, LYST, LYZL1, LYZL2, LZTFL1, LZTS3, MAFB, MAGEB1,
MAGED2, MAGED4, MAGED4B, MAGI1, MAML2, MAMLD1, MAN1A1, MANBA, MANSC1, MAP1LC3A, MAP1LC3B, MAP2K5, MAP3K8, MAPK4, MARCHF1, MARCHF11, MARCHF8, MARCKSL1, MARK4, MAST1, MAT1A, MATK, MATN1-AS1, MBD5, MBNL2,
MCHR2, MCMDC2, MCPH1, MDFI, MDGA2, MEF2A, MEGF11, MEGF9, MEIS3, MEIS3P1, MEIS3P2, MEOX2, MEPE, MERTK, MFNG, MFSD6, MFSD6L, MGAT3, MGAT4A, MGP, MIB2, MINDY2, MIR124-2, MIR30C2, MIR34C,
MIR7-3HG, MIR769, MIR9-1HG, MIR934, MISP, MISP3, MLC1, MLN, MLYCD, MMAB, MMD, MMEL1, MMP14, MMP17, MMP2, MMP20, MMRN1, MNMIP1, MOCOS, MOV10L1, MPIG6B, MPND, MPPED2, MPRIPP1, MRGPRX3,
MROH1, MROH8, MROH9, MS4A14, MS4A2, MS4A6E, MS4A8, MSLN, MSS51, MTHFR, MTMR9LP, MTUS1, MUC1, MUC15, MUC3A, MUC4, MUC5AC, MUC5B, MUC6, MXD1, MXI1, MXRA8, MYBPH, MYCL, MYCT1,
MYL11, MYO3B, MYO7A, MYOD1, MYOT, MYPN, MYT1L, NAALAD2, NAB1, NAIP, NANOG, NAPSB, NBEA, NBPF17P, NCAM2, NCF4, NCOA3, NDP, NDST3, NECAB1, NECTIN2, NEFH, NEFM, NEIL1, NEURL2,
NEURL3, NEUROD2, NEUROD4, NEUROG1, NFIL3, NFKBIA, NFKBIZ, NGFR, NHERF1, NHLRC3, NHSL3, NINL, NIPSNAP1, NKAIN1, NKAIN2, NKG7, NKX3-2, NLGN4Y, NLRC4, NLRP1, NLRP13, NLRP14, NLRP2, NLRP7, NOBOX,
NOL4, NOP2, NOTCH3, NOVA1, NOX5, NPAS1, NPC1, NPEPL1, NPHS2, NPY, NPY1R, NPY4R, NR1D1, NR2F6, NR3C2, NR4A2, NRIP2, NRK, NRP1, NRP2, NSG2, NT5C1A, NT5DC3, NTF3, NTN3,
NTN4, NTRK2, NTSR1, NUCB1, NUP62CL, NUPR1, NUTM1, NUTM2A, NUTM2B, NUTM2D, NXF3, NXNL2, OAS1, OAS2, OGDH, OGDHL, OLFM4, OLFML2A, OLFML3, OLIG3, OOSP2, OPN1LW, OPN1MW2, OPN1SW, OPTN,
OR10D1P, OR11A1, OR1C1, OR1J2, OR1J4, OR1R1, OR2J1, OR2J3, OR2L2, OR2W1, OR3A1, OR3A2, OR5E1P, OR5K1, OR6B1, OR7A17, OR7E104P, OR8G1, ORAI3, OSMR, OTOGL, OTOR, OTUB2, OVGP1, OXGR1,
P2RX1, P2RX4, P2RY2, P3H3, P4HA1, P4HA3, PABPC1L, PADI4, PAGE2, PAGE2B, PAH, PAK3, PAK6-AS1, PAQR6, PAQR8, PARD6B, PARP10, PARP11, PARP15, PBXIP1, PC, PCBP3, PCDHB10, PCDHB15, PCDHGA1,
PCDHGA10, PCDHGA11, PCDHGA12, PCDHGA2, PCDHGA3, PCDHGA8, PCDHGB7, PCDHGC3, PCDHGC4, PCDHGC5, PCED1A, PCSK4, PCSK9, PCYOX1, PCYT2, PDCD4, PDE2A, PDE4A, PDE4D, PDE5A, PDE6G, PDE6H, PDE8B, PDIA4, PDK4,
PDLIM4, PDXDC2P-NPIPB14P, PDZD2, PDZD4, PDZD8, PEBP4, PEG3, PELI2, PFKFB4, PGA3, PGA4, PGA5, PGAP6, PGGHG, PGLYRP1, PGM5, PHF21A, PHYHIP, PIEZO2, PIGN, PIGQ, PIK3CA, PIP5KL1, PITPNC1, PITPNM2,
PIWIL4, PJA2, PKD1L1-AS1, PKD2L1, PKHD1L1, PLA2G10, PLA2G2E, PLA2G7, PLAC8L1, PLAT, PLCD1, PLCG2, PLD3, PLD4, PLEKHA1, PLEKHA4, PLEKHA7, PLEKHA8P1, PLEKHB1, PLEKHF1, PLEKHG1, PLEKHG3, PLEKHG4, PLEKHH2, PLEKHH3,
PLG, PLIN4, PLK3, PLLP, PLPPR3, PLPPR4, PLPPR5, PLSCR4, PLTP, PLXNA1, PLXNA3, PLXNA4, PLXNC1, PMCHL1, PMCHL2, PMEL, PML, PNLDC1, PNLIP, PNLIPRP3, PNPLA3, PNRC1, PODN, PODXL2, POFUT2,
POFUT4, POLD4, POLM, POLN, POLR2F-AS1, POM121L15P, POM121L1P, POM121L3P, POMC, PON3, POPDC1-AS1, POPDC2, POR, POU2F3, POU6F1, POU6F2, PPARA, PPARGC1A, PPBP, PPFIA2, PPFIA4, PPFIBP1, PPL, PPM1H, PPM1L,
PPP1R17, PPP1R1A, PPP1R36, PPP1R3B, PPP1R3C, PPP1R3D, PPP1R9A, PPP3R2, PPP4R1L, PRAMEF1, PRAMEF10, PRAMEF14, PRAMEF17, PRAMEF2, PRDM11, PREX2, PRG3, PRH2, PRICKLE2, PRKCG, PRKG2, PRKN, PRORY, PROS1, PROX1
